Organism: Arabidopsis thaliana
Source: Gene Ontology annotations
Aspect: biological process
Evidence codes: IBA biological aspect of ancestor; IGI genetic interaction; IMP mutant phenotype

Genes annotated directly (6):
- HBT (CDC27 family protein): acts upstream of or within, IMP PMID:9425146
- OBE1 (potyvirus VPg interacting protein (DUF1423)): acts upstream of or within, IGI with OBE2 PMID:18403411 | involved in, IBA
- OBE2 (potyvirus VPg interacting protein (DUF1423)): acts upstream of or within, IGI with OBE1 PMID:18403411 | involved in, IBA
- RFC3: acts upstream of or within, IMP PMID:29367414 | involved in, IMP PMID:12581310
- SUB (Leucine-rich repeat protein kinase family protein): acts upstream of or within, IMP PMID:20298225 | involved in, IBA
- VCS (Transducin/WD40 repeat-like superfamily protein): involved in, IMP PMID:14660546

GO term: root meristem specification
The specification of a meristem which will give rise to a primary or lateral root.
Identifier: GO:0010071
Parent terms: is a developmental process involved in reproduction; is a embryonic meristem initiation; part of root morphogenesis; part of embryonic meristem development
